Organism: Macaca mulatta
Source: Gene Ontology annotations
Aspect: molecular function
Evidence codes: IBA biological aspect of ancestor; IEA electronic annotation

Genes annotated directly (1):
- IL27 (interleukin 27): enables, IEA; IBA

GO term: interleukin-27 receptor binding
Binding to an interleukin-27 receptor.
Identifier: GO:0045523
Parent terms: is a cytokine receptor binding
